# GTP biosynthetic process

Organism: Sus scrofa
Source: Gene Ontology annotations
Aspect: biological process
Evidence codes: IBA biological aspect of ancestor; IEA electronic annotation; ISS sequence or structural similarity

The chemical reactions and pathways resulting in the formation of GTP, guanosine triphosphate.

Genes annotated directly (2):
- IMPDH1 (inosine monophosphate dehydrogenase 1): involved in, IBA
- NME2 (NME/NM23 nucleoside diphosphate kinase 2): involved in, IEA; ISS

Genes annotated directly: involved in, IEA (8):
A0A5G2QF48, NME1, NME3, NME4, NME5, NME6, NME7, NME9

Identifier: GO:0006183
Synonyms: GTP anabolism; GTP biosynthesis; GTP formation; GTP synthesis
Parent terms: is a nucleoside triphosphate biosynthetic process; is a purine ribonucleotide biosynthetic process; is a purine ribonucleoside triphosphate biosynthetic process; is a GTP metabolic process
